# negative regulation of meiotic cell cycle

Organism: Schizosaccharomyces pombe
Source: Gene Ontology annotations
Aspect: biological process
Evidence codes: IMP mutant phenotype

Any process that stops, prevents or reduces the rate or extent of progression through the meiotic cell cycle.

Genes annotated directly (2):
- cgs2 (dual-specifity cAMP/cGMP phosphodiesterase Cgs2): involved in, IMP PMID:1657594
- cdc13 (G2/M B-type cyclin Cdc13): involved in, IMP PMID:11493649

Further genes annotated to more specific terms (14):
- mek1 (meiosis-specific serine/threonine protein kinase)
- cds1 (replication checkpoint kinase cds1)
- mph1 (dual-specificity protein kinase Mph1)
- mad2 (mitotic spindle checkpoint protein Mad2)
- rad1 (checkpoint clamp complex protein Rad1)
- chk1 (protein kinase Chk1)
- spc7 (outer kinetochore KNL network protein, KNL-1 family member, blinkin, Spc7)
- bub1 (protein kinase Bub1)
- wee1 (protein kinase Wee1)
- mik1 (M phase inhibitor protein kinase Mik1)
- ark1 (aurora kinase)
- atf1 (Atf-CREB family transcription factor Atf1)
- mes1 (protein Mes1)
- rad3 (ATR checkpoint kinase Rad3)

Identifier: GO:0051447
Synonyms: down regulation of progression through meiotic cell cycle; down-regulation of progression through meiotic cell cycle; downregulation of progression through meiotic cell cycle; negative regulation of meiotic cell cycle progression; negative regulation of progression through meiotic cell cycle
Parent terms: is a negative regulation of cell cycle; is a regulation of meiotic cell cycle; is a negative regulation of reproductive process
Regulates: negatively regulates meiotic cell cycle
Child terms with annotated genes: negative regulation of meiotic nuclear division (7); negative regulation of meiotic cell cycle phase transition (11)
